Organism: Homo sapiens
Source: ChEA3 tissue library, prostate
Content: genes co-expressed with the factor in samples of this tissue

Co-expressed genes (300):
SAG, ZNF554, TSPAN10, CA5A, TRIM72, ZNF665, TRMT9B, KIR3DX1, NIBAN3, IKZF3, ZNF788P, CACNA1A, KIF6, ZNF383, C2orf81, HINFP, OR7D2, TAF8, CACNG8, SLC7A14, CHST12, ZNF382, TCF23, C5AR2, ABRAXAS1,
RAD51D, FAM227A, DRC8, KLHL6, ZNF8, LRRC57, LRMDA, AP4S1, ANKS4B, NANOG, RP11-307A17.2, PCDHB1, ZNF70, ZNF611, P2RX5-TAX1BP3, MTO1, CTCFL, ZNF785, ZBTB8A, RP5-1000K24.2, RPS6KA5, WHAMMP3, ZBTB8B, ZNF674, ZKSCAN3,
BCAS4, ZNF713, CRYBB2P1, FCAR, TEX9, SLC35E3, SLC27A5, ZNF101, ZNF556, ZNF347, FRRS1L, FAM221A, TSLIG3C, ZNF850, RP11-551L14.4, MCF2L2, HCAR1, TMEM266, ORAI2, ABCC9, CCR4, ITK, ZNF506, ZNF557, CYB5R5,
HYKK, GOLGA8R, CHST6, CCDC30, SLC28A2, SCAND2P, KIAA2012, RP11-455G16.1, TTC7B, SLC24A4, ACBD7, RILPL1, ZNF169, ZNF793, GABPB2, TOGARAM2, SCIMP, PGBD4, PTGES3L, RP11-10O17.1, SLC26A8, ZNF774, ZNF549, RP11-286N22.8, AC156455.2,
LTO1, GTF2IP7, OLA1P3, C4orf36, PCDHA4, MYO15A, COL28A1, ZNF891, HIF3A, SLC14A2, ZBTB25, SLC4A8, ZNF333, PDZD7, C8orf34, OPA3, ZNF670-ZNF695, NLRC3, ATCAY, FOXL2NB, ALG14, ALG11, SLC60A2, TRIM73, HELB,
LRRC74B, LAIR1, ZFP14, DMAC2L, WTIP, AP1M1, SPN, CSF2RA, ACSF3, ABCA9, RP11-308D16.2, GPR155, TCAF2, DCDC1, MOBP, RP5-1063M23.3, CFAP92, ZC3H12D, XKR4, EFCAB6, GSG1, HERC2P5, PIGL, HERC2P8, SCART1,
ZNF675, ZNF519, ACKR2, SYNE3, SSTR2, MEFV, CTD-2554C21.2, USP49, RP11-111M22.2, IL12RB1, PAAF1, SLC25A45, ZNF829, TLCD2, NPFFR1, SLC1A6, CCL22, AP3B2, ZNF200, ZNF660, PLA2G4C, ZNF19, SLFN12L, MACROD2, ASPA,
ZNF527, MAGI2, CDH8, KLHL33, DLEU1, ZNF26, ZDHHC15, RABGAP1L, MRPS17P1, RYR3, TMEM116, CFAP97D1, ESR2, RP11-646I6.3, RP11-153M7.3, FAM186A, SVOP, FAM47E, ZNF667, ANKLE1, PPP2R2B, CATSPER2, CD226, GEMIN6, TYW5,
GPALPP1, C2orf92, DPY19L2P2, ODF2L, TPH2, SHC4, LINC02210, SYNPO2L, PPP5D1P, BCO2, ABCA6, TIPE3, WDR31, TMEM192, LILRA2, C12orf76, DNAL1, NKAP, RILPL2, AC016712.1, SPATA17, AL023806.1, KLRD1, ZNF445, GADL1,
C15orf40, YWHAQP5, SPEF2, RP11-586D19.1, GPR82, WHAMMP2, IGSF6, GTF2IRD2, ZNF766, PEAK1, PDE6A, CCDC122, C5AR1, RNF125, DNAJC18, MGAT4C, CASP16P, BCAS3, ZNF470, ACOT11, ZNF500, CCDC32, LRRTM4, C4BPB, PCBD2,
GLIPR1L2, CTD-2245F17.3, DISP2, SFT2D2, CTD-2026D20.3, TPCN2, GALR1, HLA-L, RPAP2, OR7E94P, LA16C-431H6.6, FAM153CP, ZNF431, KIAA1328, NTRK3, CATSPERG, ZNF546, WDPCP, NEK5, ATP6V0A2, MIPOL1, CNKSR3, SIGLEC10, ACTR3C, MED9,
SCN3B, TSSC2, KLF8, PEX26, INO80C, CDKL5, EYS, RP11-252A24.2, AGO3, DAPK2, SNX29P2, USHBP1, PDE4C, GOLGA6L22, KYNU, ZC3H11D, DNAAF1, TMEM106A, ZNF826P, CRPPA, FBXL20, ZNF268, ACSBG1, CD84, CDC20B

Transcription factor: ZSCAN5A (zinc finger and SCAN domain containing 5A)
